# mitotic spindle microtubule

Organism: Caenorhabditis elegans
Source: Gene Ontology annotations
Aspect: cellular component
Evidence codes: EXP inferred from experiment; IDA direct assay

Any microtubule that is part of a mitotic spindle; anchored at one spindle pole.

Genes annotated directly (3):
- tac-1 (Transforming acid coiled-coil-containing protein 1): located in, IDA PMID:12956952; EXP PMID:17666432
- zyg-8 (Serine/threonine-protein kinase zyg-8): located in, IDA PMID:11702948; EXP PMID:17666432
- zyg-9 (Zygote defective protein 9): located in, IDA PMID:12956952

Complexes and other annotated entities (2):
- Zyg-8/Tac-1 complex: located in, EXP PMID:17666432
- Zyg-9/Tac-1 complex: located in, IDA PMID:12956952

Identifier: GO:1990498
Parent terms: is a spindle microtubule; part of mitotic spindle
